Organism: Escherichia coli K-12
Source: Gene Ontology annotations
Aspect: cellular component
Evidence codes: IBA biological aspect of ancestor; IEA electronic annotation

Genes annotated directly (2):
- sucC (succinyl-CoA synthetase subunit beta): part of, IBA; IEA
- sucD (succinyl-CoA synthetase subunit alpha): part of, IEA

Further genes annotated to more specific terms (2):
AllF, yahF

GO term: succinate-CoA ligase complex
A heterodimeric enzyme complex, usually composed of an alpha and beta chain. Functions in the TCA cycle, hydrolyzing succinyl-CoA into succinate and CoA, thereby forming ATP or GTP.
Identifier: GO:0042709
Parent terms: is a tricarboxylic acid cycle heteromeric enzyme complex
Child terms with annotated genes: succinate-CoA ligase complex (ADP-forming) (4)
